MYO9B
Homo sapiens, miEAA, miRTarBase mature

microRNAs (13):
- hsa-let-7e-5p
- hsa-miR-154-5p
- hsa-miR-193a-5p
- hsa-miR-335-5p
- hsa-miR-412-3p
- hsa-miR-4639-3p
- hsa-miR-4714-5p
- hsa-miR-484
- hsa-miR-615-5p
- hsa-miR-6754-3p
- hsa-miR-6794-3p
- hsa-miR-6837-3p
- hsa-miR-93-5p
